Organism: Homo sapiens
Source: Rat Genome Database disease ontology annotations
Evidence codes: IAGP association of genotype and phenotype

Genes annotated directly (1):
- CARD9 (caspase recruitment domain family member 9): IAGP from ClinVar; IAGP from ClinVar PMID:19864672; IAGP from ClinVar PMID:23335372; 2 more | susceptibility, IAGP from OMIM

Disease: Immunodeficiency 103
Identifier: DOID:9005249
Synonyms: CANDF2; CARD9 IMMUNODEFICIENCY; CARD9-RELATED CONDITION; Familial Candidiasis 2; IMD103; Immunodeficiency 103, susceptibility to fungal infections
Parent terms: is a chronic mucocutaneous candidiasis; is a primary immunodeficiency disease
